GO term: positive regulation of protein kinase activity
Species: Canis lupus familiaris
Database: Gene Ontology annotations
Description: Any process that activates or increases the frequency, rate or extent of protein kinase activity.
Identifier: GO:0045860
Synonyms: up regulation of protein kinase activity; up-regulation of protein kinase activity; upregulation of protein kinase activity
Parent terms: is a positive regulation of protein phosphorylation; is a positive regulation of kinase activity; is a regulation of protein kinase activity
Child terms with annotated genes: activation of protein kinase activity (2); positive regulation of protein serine/threonine kinase activity (3)
Aspect: biological process
Evidence codes: ISS sequence or structural similarity

Genes annotated directly (1):
- RAPGEF2 (Rap guanine nucleotide exchange factor 2): involved in, ISS

Further genes annotated to more specific terms (4):
RHOA PDGFB FGF1 LEP
